leukotriene metabolic pathway
Homo sapiens, Rat Genome Database Pathway Ontology annotations

Those metabolic reactions involved in the synthesis, utilization and/or degradation of leukotrienes - a class of eicosanoids whose effects include vasoconstriction and bronchoconstriction.

Identifier: PW:0000464
Parent terms: is a lipoxygenase mediated pathway of arachidonic acid metabolism; is a eicosanoid metabolic pathway
Evidence codes: IDA direct assay; IMP mutant phenotype; ISO sequence orthology

Genes annotated directly (4):
- ALOX5AP (arachidonate 5-lipoxygenase activating protein): IMP PMID:18945963; ISO PMID:2300173
- LTC4S (leukotriene C4 synthase): IDA PMID:17517102
- ALOX5 (arachidonate 5-lipoxygenase): IDA PMID:17517102; ISO PMID:7665580
- LTA4H (leukotriene A4 hydrolase): IDA PMID:17517102
